Gene set: MP_EMBRYONIC_LETHALITY_BETWEEN_SOMITE_FORMATION_AND_EMBRYO_TURNING
Species: Mus musculus
Database: MSigDB 2026.2.Mm, Mammalian Phenotype Ontology
Description: death anytime between somite formation and the initiation of embryo turning (Mus: E8 to less than E9)
Exact source: MP:0006206

Members (107):
- Acly (ATP citrate lyase)
- Adnp (activity-dependent neuroprotective protein)
- Alg5 (ALG5 dolichyl-phosphate beta-glucosyltransferase)
- Ankmy2 (ankyrin repeat and MYND domain containing 2)
- Arhgap21 (Rho GTPase activating protein 21)
- Arhgef7 (Rho guanine nucleotide exchange factor)
- Ash2l (ASH2 like histone lysine methyltransferase complex subunit)
- Atp2a2 (ATPase, Ca++ transporting, cardiac muscle, slow twitch 2)
- Bcas3 (BCAS3 microtubule associated cell migration factor)
- Bmp5 (bone morphogenetic protein 5)
- Brca2 (breast cancer 2, early onset)
- Cct3 (chaperonin containing TCP1 subunit 3)
- Cdc40 (cell division cycle 40)
- Cenpu (centromere protein U)
- Chrd (chordin)
- Cmtr1 (cap methyltransferase 1)
- Cops3 (COP9 signalosome subunit 3)
- Cops6 (COP9 signalosome subunit 6)
- Cpap (centrosome assembly and centriole elongation protein)
- Cript (cysteine-rich PDZ-binding protein)
- Ctdnep1 (CTD nuclear envelope phosphatase 1)
- Cyfip1 (cytoplasmic FMR1 interacting protein 1)
- Dido1 (death inducer-obliterator 1)
- Dnm2 (dynamin 2)
- Dync1h1 (dynein cytoplasmic 1 heavy chain 1)
- Eef1e1 (eukaryotic translation elongation factor 1 epsilon 1)
- Eif2s2 (eukaryotic translation initiation factor 2 subunit 2 beta)
- Epb41l5 (erythrocyte membrane protein band 4.1 like 5)
- Ercc3 (excision repair cross-complementing rodent repair deficiency, complementation group 3)
- Ets2 (Ets proto-oncogene 2, transcription factor)
- Ezh2 (enhancer of zeste 2 polycomb repressive complex 2 subunit)
- Fbxl5 (F-box and leucine-rich repeat protein 5)
- Fdxr (ferredoxin reductase)
- Fgfr1 (fibroblast growth factor receptor 1)
- Fgl2 (fibrinogen-like protein 2)
- Gata4 (GATA binding protein 4)
- Glul (glutamate-ammonia ligase)
- Gne (glucosamine (UDP-N-acetyl)-2-epimerase/N-acetylmannosamine kinase)
- Gpx4 (glutathione peroxidase 4)
- Hk2 (hexokinase 2)
- Hsd17b12 (hydroxysteroid (17-beta) dehydrogenase 12)
- Htt (huntingtin)
- Hyou1 (hypoxia up-regulated 1)
- Ilk (integrin linked kinase)
- Ippk (inositol 1,3,4,5,6-pentakisphosphate 2-kinase)
- Kmt2b (lysine (K)-specific methyltransferase 2B)
- Lias (lipoic acid synthetase)
- Lig3 (ligase III, DNA, ATP-dependent)
- Lrpprc (leucine-rich PPR-motif containing)
- Map1b (microtubule-associated protein 1B)
- Med1 (mediator complex subunit 1)
- Metap2 (methionine aminopeptidase 2)
- Mtap (methylthioadenosine phosphorylase)
- Mtif3 (mitochondrial translational initiation factor 3)
- Mybl2 (Myb proto-oncogene like 2)
- Myl1 (myosin, light polypeptide 1)
- Nckap1 (NCK-associated protein 1)
- Nhlrc2 (NHL repeat containing 2)
- Nodal (nodal growth differentiation factor)
- Nr4a3 (nuclear receptor subfamily 4, group A, member 3)
- Nr6a1 (nuclear receptor subfamily 6, group A, member 1)
- Nup133 (nucleoporin 133)
- Pdcd10 (programmed cell death 10)
- Phb2 (prohibitin 2)
- Pik3cb (phosphatidylinositol-4,5-bisphosphate 3-kinase catalytic subunit beta)
- Pikfyve (phosphoinositide kinase, FYVE type zinc finger containing)
- Poglut1 (protein O-glucosyltransferase 1)
- Pold1 (polymerase (DNA directed), delta 1, catalytic subunit)
- Polg (polymerase (DNA directed), gamma)
- Polg2 (polymerase (DNA directed), gamma 2, accessory subunit)
- Prickle1 (prickle planar cell polarity protein 1)
- Ptk2 (PTK2 protein tyrosine kinase 2)
- Qki (quaking, KH domain containing RNA binding)
- Rab10 (RAB10, member RAS oncogene family)
- Rac1 (Rac family small GTPase 1)
- Rbpj (recombination signal binding protein for immunoglobulin kappa J region)
- Rgs4 (regulator of G-protein signaling 4)
- S100a8 (S100 calcium binding protein A8 (calgranulin A))
- Sepsecs (Sep (O-phosphoserine) tRNA:Sec (selenocysteine) tRNA synthase)
- Serpind1 (serine (or cysteine) peptidase inhibitor, clade D, member 1)
- Sf1 (splicing factor 1)
- Slc34a2 (solute carrier family 34 (sodium phosphate), member 2)
- Slc40a1 (solute carrier family 40 (iron-regulated transporter), member 1)
- Smad4 (SMAD family member 4)
- Snai1 (snail family zinc finger 1)
- Stim1 (stromal interaction molecule 1)
- Suz12 (SUZ12 polycomb repressive complex 2 subunit)
- T (brachyury, T-box transcription factor T)
- Tefm (transcription elongation factor, mitochondrial)
- Tgfbrap1 (transforming growth factor, beta receptor associated protein 1)
- Tln1 (talin 1)
- Tnnt2 (troponin T2, cardiac)
- Tpt1 (tumor protein, translationally-controlled 1)
- Traip (TRAF-interacting protein)
- Trim33 (tripartite motif-containing 33)
- Twnk (twinkle mtDNA helicase)
- Txnrd1 (thioredoxin reductase 1)
- Ugdh (UDP-glucose dehydrogenase)
- Vegfa (vascular endothelial growth factor A)
- Vps35l (VPS35 endosomal protein sorting factor like)
- Vps41 (VPS41 HOPS complex subunit)
- Wdhd1 (WD repeat and HMG-box DNA binding protein 1)
- Xrcc1 (X-ray repair complementing 1)
- Zbtb17 (zinc finger and BTB domain containing 17)
- Zfp568 (zinc finger protein 568)
- Zfp949 (zinc finger protein 949)
- Zfr (zinc finger RNA binding protein)
